Organism: Homo sapiens
Source: Harmonizome dataset DisGeNET Gene-Disease Associations
Set type: disease
Association: gene-disease associations curated from genetic association studies
Measurement: genetic association by data aggregation from genome-wide association and other genetic association studies

Genes (9):
ATOX1, PTGS2, HBB, HFE, MT-CO2, PPARA, ATP7A, EPO, ALAS2

Gene list: Chronic Anemia
Link: https://www.disgenet.org/browser/0/1/0/C0581384
